# SARS perturbation; 220 Down Genes from GEN3VA; Human PBMCs; Accession: GDS1028 Platform: GPL201

Organism: Homo sapiens
Source: Enrichr library COVID-19 Related Gene Sets 2021
Set type: gene sets from coronavirus studies: infection signatures, host interactors and screen hits
Resource: https://maayanlab.cloud/covid19/

Genes (212):
ABLIM1, ACTR2, ACTR3, ADAM10, ADD3, AKAP11, ARHGEF3, ARL4C, ATM, BCL11B, BIRC2, BTG1, BTN3A2, BUB3, CALM2, CAP1, CASP1, CASP8, CAST, CBFB, CCL4, CCL5, CCND2, CCR7, CD164,
CD2, CD247, CD3D, CD44, CD48, CD52, CD53, CD74, CD81, CD8A, CDKN1B, CDKN1C, CELF2, CLEC2B, CNBP, COX6C, CRLF3, CSDE1, CST7, CTSS, CTSW, CX3CR1, CYBB, DAZAP2, DDX3X,
DDX5, DEK, DUSP1, DYRK1A, EEF1D, EIF2S3, EIF3E, EIF4A2, EIF4B, EIF4G2, FCER1G, FNTA, FOS, GABARAP, GATA3, GCH1, GDI2, GNLY, GZMA, GZMB, GZMK, HDAC1, HLA-A, HLA-C, HLA-DPB1,
HLA-DRA, HMGN4, HNRNPA1, HNRNPA2B1, HNRNPK, HSP90AA1, HSPA8, ID2, IFI16, IFI44, IFI44L, IFITM1, IFITM2, IKZF1, IL10RA, IL18RAP, IL2RB, IL2RG, IL7R, ITGA4, ITK, ITM2A, JAK1, KHDRBS1, KLF2,
KLRB1, KLRD1, KLRF1, KLRK1, LAIR2, LAPTM4A, LCK, LCP1, LDHB, LEF1, LITAF, LPAR6, LPXN, LTB, LUC7L3, MACF1, MAT2B, MATR3, MBD2, MBNL1, MORF4L1, MS4A1, MYOM2, NACA, NKG7,
NONO, NPM1, OAS2, PCNP, PDCD4, PFDN5, PLEK, POLR2B, PPIA, PPP2R5C, PRF1, PRKAR1A, PRKCH, PTGES3, PTPRC, PUM2, RAB29, RAP2B, RASGRP1, RBL2, RBM39, RGS2, RHOA, RNF6, ROCK1,
RPL10A, RPL13A, RPL14, RPL15, RPL17, RPL19, RPL21, RPL22, RPL23, RPL24, RPL30, RPL34, RPL35, RPL36A, RPL5, RPL6, RPL7, RPL9, RPS15A, RPS19, RPS25, RPS27, RPS27A, RPS29, RPS3A,
RPS4Y1, RPS5, RPS6, RSRC2, RUNX3, S100A4, S1PR1, SARAF, SELL, SF3B1, SLC20A1, SLC38A2, SMARCE1, SNRNP200, SNRPB2, SON, SPON2, SRSF11, SRSF5, ST6GAL1, STAT1, STAT4, STK38, TBX21, TCF7,
TGFBR2, TIA1, TNFSF10, TRAF5, TRAM1, TXNIP, UBE4A, VNN2, XPO1, YTHDC1, YWHAZ, ZFP36L2

Study: GDS1028
